Organism: Homo sapiens
Source: ChEA3 tissue library, breast
Content: genes co-expressed with the factor in samples of this tissue

Co-expressed genes (300):
NCEH1, AXL, CDCA7L, SMURF2, NCAPG, BUB1, CTNNAL1, SRPK1, DNMBP, ANLN, CEP55, CIP2A, COL13A1, ERCC6L, DLGAP5, AC009237.17, AC009238.7, KIF2C, ARHGEF28, PCNX4, CCNA2, DIAPH3, MAPK14, HMGA1, TEAD1,
PSMD2, CLIC1, DEPDC1, PPIL1, SMIM13, PLK4, PGBD1, CENPQ, C4orf46, TOMM34, KIFC1, CORO1C, ADORA2B, RPL7L1, TRAM2, NUDCD1, TCF19, STIL, CPOX, MCMBP, TPX2, BUB3, RRM1, STAMBPL1, CENPI,
HASPIN, CIT, KIF11, ETV1, MRPS10, EXT1, RGMB, NCAPH, CKAP2L, NDC1, TUBB, HJURP, IGFBPL1, MUSK, ARHGAP29, KPNB1, CDCA8, PALM2AKAP2, KIF23, ABCE1, KIF4A, HOXD1, PHF19, PAQR3, NUP153,
NUF2, ANKRD13C, ZNF804A, HMSD, CSE1L, TMPO, CCNB1, PGAM1, GMNN, NT5E, FRMD6, PPP2R5D, AC009237.16, ARHGAP11A, ENTR1P1, MAD2L1, POLE2, UBASH3B, PRIM2, FANCE, ANKRD1, DTL, HYLS1, LBR, CDC20,
SNAPC1, KIF20A, KIF15, KCNQ5, CLDND1, PALS1, C9orf40, DEK, SPDL1, MGAT2, PCGF6, SLC36A4, MKI67, CHST11, EIF5A2, SLC25A3, KLHL4, LRR1, TYMS, RBL1, RAD18, TAF1B, SKA3, BYSL, SPANXB1,
NCAPG2, MED20, SH2B3, TUBA1C, CDK1, AURKB, KIF20B, PTPN11, ZW10, MELK, ALG1L5P, NECTIN3, AC009238.8, FOSL1, ENO1, NDC80, CDC25A, ADGRF5, CENPE, MAPRE1, CENPO, F2RL1, WDHD1, SRGAP2D, NSD2,
RNF8, RP11-529A4.4, TARS1, TAF5, RAD51AP1, SMC2, GPN3, ARHGEF18, BTBD10, MASTL, POC1A, CALM2, MCM3, TOP2A, LRRC20, CDC42EP3, IPO5, ZNF697, NEIL3, IKBIP, CDCA5, MTCH1, OXSR1, OSBPL3, TFAM,
NUSAP1, EIF4A1, ADAMTS12, NOG, BUB1B, CENPU, FRMD5, BDNF, RRM2, NFE2L3, DDX50, KIF18A, PHLDA1, NAP1L1, DDAH1, PPP1CC, RP11-396M11.1, DNAJC9, ZC3H12C, DCBLD2, EPG5, CFL2, WDR35, MICAL2, MSN,
NUP88, ZNF699, ALKBH8, CHAC2, NGF, RP1-186E20.1, CCRL2, CKAP5, DEPDC1B, SOAT1, FEN1, SACS, MAP7D3, ACO1, GTF2A1, CEP170, BCL2L1, KCTD20, CCT4, SLCO1B3, SYDE1, GLO1, BORA, ACSL5, LDHA,
SMC3, FOXA2, AURKA, TTK, FOXQ1, MCFD2, RLIG1, UBE2C, BAG2, PRDX3, ERRFI1, TDP1, GAS2L3, ZMYM1, AATF, RAB28, DYNC1H1, GTF2H3, KNSTRN, SASS6, EIF6, NOC3L, KCTD14, EXOSC9, HMGN4,
HSD17B11, VIM, BLID, PTTG1, ABL2, CUL2, AASDHPPT, C18orf54, SHCBP1, MAMLD1, NANP, CENPA, ASPM, MSANTD3, KIF14, SLC35F2, PRMT5, BCAT1, NCAPD3, EPHA2, CDC7, YWHAQ, DNMT1, PBK, KLHL5,
GLMN, PVR, CLCN4, HPCAL1, LMNB2, SYNJ2, CKS1B, TXNDC9, POGLUT3, AJUBA, B4GALT6, ZWINT, LPAR1, TNPO1, KIFC3, TUBA1B, BMS1, CCT8, SMARCA1, PRKCA, AKR1B1P1, XPO5, AGTPBP1, LAYN, NEK7

Transcription factor: E2F7 (E2F transcription factor 7)
